Cell type: Epithelial cell, Blood vessel
Species: Mus musculus
Database: CellMarker 2.0
Cell Ontology: CL:0000066
Papers: Author Correction: Single-cell profiling reveals heterogeneity and functional patterning of GPCR expression in the vascular system. Nature communications 2019 (PMID 30923344)
Tissue: Blood vessel
Condition: normal

Marker genes (7):
- Anpep (alanyl aminopeptidase, membrane): company (PMID )
- Cd1d1 (CD1d1 antigen): company (PMID )
- CD282: company (PMID )
- Cd44 (CD44 antigen): company (PMID )
- Cdh1 (cadherin 1): experiment (PMID 30923344)
- Ifngr1 (interferon gamma receptor 1): reported as CD119; company (PMID )
- Itga2 (integrin alpha 2): company (PMID )
